Disease: spermatogenic failure 6
Species: Homo sapiens
Database: Alliance of Genome Resources disease annotations
Description: A male infertility characterized by autosomal recessive inheritance of globozoospermia that has material basis in mutation in the SPATA16 gene on chromosome 3q26.
Identifier: DOID:0070167
Synonyms: SPGF6
Parent terms: is a autosomal recessive disease; is a male infertility due to globozoospermia
Evidence codes: IAGP association of genotype and phenotype

Associated genes (1):
- SPATA16 (spermatogenesis associated 16): implicated, IAGP
